Disease: dysosteosclerosis
Species: Homo sapiens
Database: GenCC gene-disease validity submissions
Identifier: MONDO:0009138

Genes (3):
- SLC29A3 (solute carrier family 29 member 3): supportive (autosomal recessive, Orphanet)
- TCIRG1 (T cell immune regulator 1, ATPase H+ transporting V0 subunit a3): limited (autosomal recessive, ClinGen) PMID:30537558 PMID:32913098; supportive (autosomal recessive, Orphanet) PMID:30537558
- TNFRSF11A (TNF receptor superfamily member 11a): limited (autosomal recessive, Ambry Genetics); supportive (autosomal recessive, Orphanet) PMID:29568001 PMID:31163101
